GO term: protein serine/threonine phosphatase activity
Species: Xenopus laevis
Database: Gene Ontology annotations
Description: Catalysis of the reaction: protein serine phosphate + H2O = protein serine + phosphate, and protein threonine phosphate + H2O = protein threonine + phosphate.
Identifier: GO:0004722
Synonyms: serine/threonine specific protein phosphatase activity
Parent terms: is a phosphoprotein phosphatase activity
Child terms with annotated genes: calcium-dependent protein serine/threonine phosphatase activity (5); [pyruvate dehydrogenase (acetyl-transferring)]-phosphatase activity (3); RNA polymerase II CTD heptapeptide repeat phosphatase activity (10)
Aspect: molecular function
Evidence codes: IDA direct assay; IEA electronic annotation; ISS sequence or structural similarity

Genes annotated directly (1):
- ppp1cc.L (protein phosphatase 1, catalytic subunit, gamma isozyme L homeolog): enables, IDA PMID:17448463; IEA

Genes annotated directly: enables, IEA (97):
- cdc14a.L (cell division cycle 14A L homeolog)
- cdc14a.S (cell division cycle 14A S homeolog)
- cdc14b.L (cell division cycle 14B L homeolog)
- cdc14b.S (cell division cycle 14B S homeolog)
- cpped1.L (calcineurin-like phosphoesterase domain containing 1 L homeolog)
- ctdp1.L (CTD phosphatase subunit 1 L homeolog)
- ctdp1.S (CTD phosphatase subunit 1 S homeolog)
- ctdsp1.L (CTD small phosphatase 1 L homeolog)
- ctdsp1.S (CTD small phosphatase 1 S homeolog)
- ctdsp2.L (CTD small phosphatase 2 L homeolog)
- ctdsp2.S (CTD small phosphatase 2 S homeolog)
- ctdspl.L (CTD small phosphatase like L homeolog)
- ctdspl.S (CTD small phosphatase like S homeolog)
- ctdspl2.L (CTD small phosphatase like 2 L homeolog)
- ctdspl2.S (CTD small phosphatase like 2 S homeolog)
- dusp10.L (dual specificity phosphatase 10, gene 1 L homeolog)
- dusp10.S (dual specificity phosphatase 10, gene 1 S homeolog)
- dusp12.L (dual specificity phosphatase 12 L homeolog)
- dusp14.L (dual specificity phosphatase 14 L homeolog)
- dusp14.S (dual specificity phosphatase 14 S homeolog)
- dusp18.L (dual specificity phosphatase 18 L homeolog)
- dusp22.L (dual specificity phosphatase 22 L homeolog)
- dusp22.S (dual specificity phosphatase 22 S homeolog)
- dusp22a.L (dual specificity protein phosphatase 22-A L homeolog)
- dusp23.L (dual specificity phosphatase 23 L homeolog)
- dusp28.L (dual specificity phosphatase 28 L homeolog)
- dusp29.S (dual specificity phosphatase 29 S homeolog)
- dusp3.L (dual specificity phosphatase 3 L homeolog)
- dusp4.L (dual specificity phosphatase 4 L homeolog)
- dusp5.L (dual specificity phosphatase 5 L homeolog)
- dusp5.S (dual specificity phosphatase 5 S homeolog)
- dusp6.L (dual specificity phosphatase 6 L homeolog)
- dusp6.S (dual specificity phosphatase 6 S homeolog)
- dusp7.L (dual specificity phosphatase 7 L homeolog)
- dusp7.S (dual specificity phosphatase 7 S homeolog)
- dusp9.L (dual specificity phosphatase 9 L homeolog)
- dusp9.S (dual specificity phosphatase 9 S homeolog)
- epm2a.L (epilepsy, progressive myoclonus type 2A, Lafora disease (laforin) L homeolog)
- ilkap.L (ILK associated serine/threonine phosphatase L homeolog)
- mtmr3.L (myotubularin related protein 3 homeolog L)
- mtmr3.S (myotubularin related protein 3 homeolog S)
- mtmr4.L (myotubularin related protein 4 L homeolog)
- mtmr4.S (myotubularin related protein 4 S homeolog)
- pdp1.L (pyruvate dehydrogenase phosphatase catalytic subunit 1 L homeolog)
- pdp2.L (pyruvate dehyrogenase phosphatase catalytic subunit 2 L homeolog)
- pdp2.S (pyruvate dehyrogenase phosphatase catalytic subunit 2 S homeolog)
- pgam5.L (PGAM family member 5, serine/threonine protein phosphatase, mitochondrial L homeolog)
- pgam5.S (PGAM family member 5, serine/threonine protein phosphatase, mitochondrial S homeolog)
- phlpp1.L (PH domain and leucine rich repeat protein phosphatase 1 L homeolog)
- phlpp1.S (PH domain and leucine rich repeat protein phosphatase 1 S homeolog)
- phlpp2.L (PH domain and leucine rich repeat protein phosphatase 2 L homeolog)
- ppef1.L (protein phosphatase, EF-hand calcium binding domain 1 L homeolog)
- ppm1a.S (protein phosphatase, Mg2+/Mn2+ dependent 1A S homeolog)
- ppm1b.L (protein phosphatase, Mg2+/Mn2+ dependent 1B L homeolog)
- ppm1b.S (protein phosphatase, Mg2+/Mn2+ dependent 1B S homeolog)
- ppm1d.S (protein phosphatase, Mg2+/Mn2+ dependent 1D S homeolog)
- ppm1e.L (protein phosphatase, Mg2+/Mn2+ dependent 1E L homeolog)
- ppm1e.S (protein phosphatase, Mg2+/Mn2+ dependent 1E S homeolog)
- ppm1f.L (protein phosphatase, Mg2+/Mn2+ dependent 1F L homeolog)
- ppm1f.S (protein phosphatase, Mg2+/Mn2+ dependent 1F S homeolog)
- ppm1g.L (protein phosphatase, Mg2+/Mn2+ dependent 1G L homeolog)
- ppm1g.S (protein phosphatase, Mg2+/Mn2+ dependent 1G S homeolog)
- ppm1h.L (protein phosphatase, Mg2+/Mn2+ dependent 1H L homeolog)
- ppm1h.S (protein phosphatase, Mg2+/Mn2+ dependent 1H S homeolog)
- ppm1j.L (protein phosphatase, Mg2+/Mn2+ dependent 1J L homeolog)
- ppm1k.L (protein phosphatase, Mg2+/Mn2+ dependent 1K L homeolog)
- ppm1k.S (protein phosphatase, Mg2+/Mn2+ dependent 1K S homeolog)
- ppm1l.L (protein phosphatase, Mg2+/Mn2+ dependent 1L L homeolog)
- ppm1l.S (protein phosphatase, Mg2+/Mn2+ dependent 1L S homeolog)
- ppp1ca.L (protein phosphatase 1, catalytic subunit, alpha isozyme L homeolog)
- ppp1cb.L (protein phosphatase 1, catalytic subunit, beta isozyme L homeolog)
- ppp2ca.S (protein phosphatase 2 catalytic subunit alpha S homeolog)
- ppp2cal.S (protein phosphatase 2 catalytic subunit alpha-like S homeolog)
- ppp2cb.S (protein phosphatase 2, catalytic subunit, beta isozyme S homeolog)
- ppp2r1a.L (protein phosphatase 2 regulatory subunit A, alpha L homeolog)
- ppp2r1a.S (protein phosphatase 2 regulatory subunit A, alpha S homeolog)
- ppp2r3a.S (protein phosphatase 2 regulatory subunit B, alpha S homeolog)
- ppp3ca.L (protein phosphatase 3, catalytic subunit, alpha isozyme L homeolog)
- ppp3ca.S (protein phosphatase 3, catalytic subunit, alpha isozyme S homeolog)
- ppp3cb.L (protein phosphatase 3, catalytic subunit, beta isozyme L homeolog)
- ppp3cc.L (protein phosphatase 3, catalytic subunit, gamma isozyme L homeolog)
- ppp3cc.S (protein phosphatase 3, catalytic subunit, gamma isozyme S homeolog)
- ppp3r1.S (protein phosphatase 3 regulatory subunit B, alpha S homeolog)
- ppp4c.S (protein phosphatase 4 catalytic subunit S homeolog)
- ppp5c.L (protein phosphatase 5, catalytic subunit L homeolog)
- ppp5c.S (protein phosphatase 5, catalytic subunit S homeolog)
- ppp6c.S (protein phosphatase 6, catalytic subunit S homeolog)
- pptc7.S (PTC7 protein phosphatase homolog S homeolog)
- pten.S (phosphatase and tensin homolog S homeolog)
- ptpmt1.L (protein tyrosine phosphatase, mitochondrial 1 L homeolog)
- rpap2.L (RNA polymerase II associated protein 2 L homeolog)
- ssh1.L (slingshot protein phosphatase 1 L homeolog)
- ssh3.L (slingshot protein phosphatase 3 L homeolog)
- ssu72.L (SSU72 homolog, RNA polymerase II CTD phosphatase L homeolog)
- tab1.L (TGF-beta activated kinase 1/MAP3K7 binding protein 1 L homeolog)
- tab1.S (TGF-beta activated kinase 1/MAP3K7 binding protein 1 S homeolog)
- ublcp1.S (ubiquitin like domain containing CTD phosphatase 1 S homeolog)

Genes annotated directly: enables, IEA; ISS (5):
dusp1.S pten.L ppp1cc.S ctdnep1.L dusp1.L
